Gene list: 405 proteins down-regualated at 24h in SARS-CoV-2 infected cells from Bouhaddou et al. 2020
Species: Homo sapiens
Database: Enrichr library COVID-19 Related Gene Sets 2021
Set type: gene sets from coronavirus studies: infection signatures, host interactors and screen hits
Resource: https://maayanlab.cloud/covid19/

Genes (401):
BRWD1, NEK9, RHBDF2, RIPOR3, GEM, NOLC1, DOCK7, PPHLN1, TRIP12, BCL9L, MORC2, EPB41L2, CBX8, WDR43, UCKL1, TRAFD1, PTPN21, VIM, ABI2, NCAPH, ZFAND3, IRF2BP2, BUB1, ZC3HC1, RGS10,
CNOT2, RALGAPA2, PNISR, KHDRBS1, UHRF1, MTA2, AKAP13, AEBP2, PCBP1, ALB, NEK1, NCBP3, ATXN2L, LNPK, XRN2, LMNA, CEP170B, ERC1, PHRF1, ETV3, HERC1, MAP3K7, TNS1, ZDHHC5, TSSC4,
ZFC3H1, DGKQ, FOXK1, FRMD4A, PTPRU, MARK3, RBL1, ABR, MID1, EHD4, MACF1, SAV1, NUCKS1, MLF2, LMNB2, CDK14, PBRM1, COBLL1, LCE3E, KIF13B, STK17A, ECT2, TNFAIP3, POLA2, ANLN,
ITPRID2, KATNA1, STRN4, APC, CCDC61, STMN1, KIF3B, BAZ1A, UCK2, CDC23, WTIP, MICAL3, HCFC1, PLK1, CLIP1, HS1BP3, SUN2, ARHGAP39, SP3, ZNHIT2, INTS10, PHLDB2, RAD18, SRBD1, NBN,
MAP1S, RSL1D1, MASTL, CDK5RAP2, MSH6, UBE2J1, ARID1B, CDK13, SEC16A, ZNF609, MTMR2, RBM7, PPP1R14A, NDE1, NEDD4L, SAMD4A, PPFIA3, EIF4G1, ZNF638, WIZ, MAP2K3, HDAC4, ZFP36L1, HTT, LCE3D,
ULK1, KMT2D, WASHC2C, PBK, BAG4, RAPGEF1, ERRFI1, NPM1, PARP4, TRA2B, CDCA7, MICALL1, NUP35, BAIAP2, RIPOR1, RFC1, H1-2, SH3RF1, RB1, MDC1, TNS2, PIKFYVE, TFAP4, TMEM131, ATL3,
SIPA1L3, WASHC2A, LMNB1, PMS2, ANKLE2, TSC2, ALYREF, CRTC3, H2AX, H1-3, FILIP1L, EP400, TBC1D1, ADD3, FNDC3B, SCAF11, TCOF1, PAK4, MEF2A, TMEM184B, RPA1, SRRT, MAGI3, BCLAF3, MED1,
ZYX, JPH1, MGA, RAF1, HJURP, MYLK, LRWD1, RALGAPB, AKT1S1, SORBS1, AKAP12, SEC61B, SACK1H, SRRM2, CDC42SE1, CRYBG1, SPAG9, YAP1, HAUS6, UTP11, SLAIN2, ARFGEF1, AHSG, DENND4C, AFAP1,
STRIP1, VPS26A, ZEB1, MPRIP, JPT2, AUTS2, PKMYT1, EIF4ENIF1, KPNA6, SURF6, ELAVL1, RICTOR, MET, NUFIP2, NONO, EHMT2, CDC20, C2CD2L, CHD1, INPP5E, SNAP23, MTDH, RRN3, KLC2, BAZ1B,
PTPN13, ARHGAP29, YEATS2, SLCO4A1, PCM1, CLIP2, GPATCH2L, GTPBP4, TASOR2, MTUS1, MAPRE3, TBC1D9B, CDKN1A, RIF1, EIF4B, HDGFL2, NCOR1, FLNA, SYNM, MARCKS, ZNF622, JMJD1C, ARHGAP5, LARP4B, PTK2,
ADAR, NEO1, RCC2, RRP1B, ZHX3, DCLK1, LARP1, SAFB, ARHGEF39, SRRM1, TP53BP1, NUP107, AHNAK, PSIP1, BMPR2, SGTB, TEPSIN, TMPO, FMNL3, UBAP2L, TRPS1, ID2, SNRPC, SGTA, NUMA1,
UFD1, NAB2, PALLD, DCAF1, FAM76B, POLDIP3, ZNF687, GSK3B, NCOA1, TOP2A, RPS6KB1, MEPCE, JUNB, NSMCE4A, CSRP1, CPD, PLEKHH2, PLEC, CCZ1B, DBNL, ATAD2, MFF, PRC1, SNAPIN, NUP98,
MCM4, SCML2, YRDC, FAM53A, PRRT3, RANBP2, CDC6, PDS5B, THOC2, AFDN, BUD13, DNTTIP2, CCZ1, SLC4A7, CENPF, CDK2, DEPDC1B, SNRK, RUNX1, ANXA2, PKP4, DCAF15, ZC3H13, PLEKHA5, CDK18,
ANKRD39, FBXO46, DONSON, DPYSL2, TBC1D4, ACIN1, RBM15, WDR91, NCOR2, MBD4, PTBP3, MAP7D3, RAB3IP, ANAPC1, CCDC86, PATL1, TNS3, PUM1, MYCBP2, ZNF444, LRRFIP1, CEP170, PLEKHG3, AKAP10, SOBP,
PCF11, FAM110A, DYNC1LI1, CLASP2, DTL, FLNC, LARP4, MGMT, REPS1, AMBRA1, ATP13A1, ATRIP, CD2AP, HABP4, CXADR, PANK2, AKAP11, SLC20A1, BRD2, ZNRF2, RPL24, SPP1, TPX2, MKI67, SMPD4,
CIT, DBN1, CHAF1B, EML4, RBM25, DKC1, TANC1, LRCH3, MAP7D1, NADK, SON, SMTN, SSU72, CAMSAP1, ATG9A, FAM53C, DDX54, MARK2, ZC3HAV1, AJUBA, HECTD1, THRAP3, FOSL2, NF1, PHLDB1,
PRKDC
